Organism: Saccharomyces cerevisiae S288C
Source: Saccharomyces Genome Database phenotype annotations

Genes whose perturbation gives this phenotype (1):
- CDC53 (cullin CDC53): conditional, classical genetics, permissive temperature (30°C) PMID:17622795

Phenotype: resistance to chemicals: decreased (DH334)
Parent terms: is a resistance to chemicals: decreased
